Kinase: CDK2 (cyclin dependent kinase 2)
Species: Homo sapiens
Database: KEA3, NetworKIN library
Content: substrates predicted by NetworKIN

Predicted substrates (862):
BASP1, NGFR, CTTN, HMGXB4, MAPK7, DUSP16, RIPK2, YEATS2, PARP1, DIDO1, KCNQ2, PCYT1B, SUV39H1, TRIP13, MTA1, IRS1, TPX2, MEF2D, MPHOSPH10, PALMD, PPP1R13L, TJP1, YWHAB, GGA3, BARD1,
RPS6KA4, HSPD1, MAST3, CDCA5, MAP3K6, MOS, PBK, TP63, UTRN, CLOCK, CCNE2, KIF20A, NUDC, CUL2, H1-2, WRN, PTPN1, CIAPIN1, ALOX5, RBL1, BRD4, BRCA1, KSR1, ORAI1, PPP2R5C,
POLDIP3, KNL1, DCX, SRF, NUP133, NUP210, PALB2, HMOX1, ANAPC2, NEDD4L, HCFC1, GRB10, IL6ST, NRIP1, CBX4, MELK, EP300, APOB, ICAM1, KIR3DL1, SMARCC2, IRS2, NCAPH, MYBL2, PRDM1,
CDK7, KIF14, TOPBP1, MTDH, RPL12, RBBP6, SUDS3, NPM1, E2F7, MCM3AP, PSIP1, HNRNPD, KIF5B, TSC2, JAK1, ITGB3BP, HEXIM2, FLNB, COPE, PRKCE, CETN2, IRF2BP2, PPP2R3B, KIF18A, ZNF423,
DES, DSN1, MAP2K4, CCNB1, SKA2, TFPT, TLN1, KSR2, ORC1, EIF4EBP1, RBL2, RARA, DMTN, RNF168, KCND2, RAD51C, UBXN6, CDK5R1, LATS2, TERF2IP, PRC1, BCL6, CDK4, SPRY2, EZH2,
NCOA2, UBAP2L, TAF3, CDC25A, KIT, NEFM, POLA1, KLF10, IKBKG, ERCC6L, RANBP3, KIDINS220, RAG2, HOXC10, HEATR6, KPNB1, RNF123, NF1, AFF1, TNFAIP3, FER, CUX1, BCAR1, HMGCS2, VDR,
BRF1, GORASP2, USP11, CENPC, CDC7, GEMIN2, PLA2G4A, PIK3C2A, KDM2B, MAD1L1, ZFP36, NUP214, RAB8A, PRKCH, FANCI, NUP160, TOPORS, PKMYT1, AFF4, DNAJB2, TNFRSF11A, ZEB1, SP1, LMNB1, PAGR1,
KCNJ12, SIRT2, BUB3, OCLN, WIPF1, NOL7, LEF1, SEPTIN5, ARID3A, ARID1A, BAZ1B, RNF2, MTSS1, EED, DMD, TRIM21, PLK1, HTRA2, PTPN3, GATA4, TRPS1, LEMD3, SMARCA2, PRKAR1A, TRIM33,
GAB2, SRC, CDC16, BAD, SMAD2, BRCA2, MBD2, DYNC1I2, ABCC4, PSMA5, RB1, RGCC, CDT1, NFYA, VCP, HNRNPUL1, SETD2, SGO1, SOX2, TSSC4, NCOR1, MAPK13, TP53BP1, POLL, CDC23,
TP53RK, PRKAB1, PSRC1, AAAS, MKNK2, NOTCH1, PPM1G, SIAH2, RPS6KB1, TAF12, APC, RACGAP1, SMARCA5, CTBP1, ADAM17, STAT5B, KCNQ1, PTK2B, AMER1, SALL4, HMGA2, STK4, SPHK1, NBN, SVIL,
IFNGR1, CINP, NUF2, BIN1, CCNE1, GTF2I, CDCA8, PPP1R13B, UCHL3, RSF1, CCND1, PTPRR, TANK, INTS8, MARCKS, CDKN1B, FAS, PDCD4, RUNX2, GORASP1, TNFRSF10A, GATA1, GRM7, CAP1, CHAF1B,
FOXC2, MTA2, GRIN2B, DDB2, RPLP2, TAF8, GLI2, BABAM1, KDM6A, AKT2, DOK1, MID1, NEDD1, SNIP1, TCF3, TOP1, SUPT7L, DTL, SIPA1, LMNB2, KIF11, EWSR1, AHR, CIITA, ARAF,
TAF2, FEN1, XPO1, ORC6, AURKB, ERRFI1, SPAG9, PRKAR2A, NFATC3, LMNA, FOXO3, WEE1, PROX1, HELB, DCK, ENAH, LIN28B, RUNDC1, NUCLEOLIN, RNMT, MTBP, USP14, NEK2, CDKN1C, CTR9,
SEC24B, SNAI1, NPAT, INCENP, PSEN1, IFIT3, POLM, TTK, FANCG, PPP1CB, INTS5, KIF23, NUSAP1, CSNK1D, TP53BP2, MNAT1, MCL1, ATR, KAT7, ARHGEF7, SQSTM1, ZFHX3, NUP153, GRIN2A, MYOCD,
BCOR, INTS1, PDLIM7, FOXO1, PPM1J, RLIM, MLXIPL, APC2, PSMA4, KDM5C, RAD23B, UBA1, ZC3HC1, PDX1, FCHSD2, RPL4, RBM4, CDCA3, RPS27, AGAP2, SRSF1, MEF2C, GJA1, JUND, GTF2F1,
RRN3, PTTG1, NCAPG, ID3, CCNH, AC116353.1, PIAS1, TIMELESS, MNX1, CCNO, PUF60, SREBF2, ATXN1, SENP3, HNRNPA1, TAF1C, CEBPB, IRF3, UBE4B, RRP1B, UXT, AXIN1, AKT3, RELB, PTEN,
MAVS, SIRT1, DNMT3A, TRIP12, CAMK2B, BRAP, ITPKB, TFDP1, BCL2, PCGF2, PER2, NCOA1, SYN1, ELK4, HIVEP2, NOP56, CSNK1E, PRKN, ATM, LIN52, SMAD1, SNCAIP, EPN1, ALPK3, MKNK1,
MCM4, STUB1, RANGAP1, SNW1, PLEKHG4, FOSL1, CCNT2, SEH1L, HBP1, RPL18A, CDC20, CDKN2D, CEP43, NSUN2, SSR1, EXO1, GSK3A, ELOA, EIF5B, BUB1B, LIN37, SCNN1G, DDIT3, FOXO4, INPPL1,
CHEK1, CALD1, SEC23IP, NCAPG2, NUMB, ESCO2, PCNP, MRE11, HNF4A, RPA2, KDM5A, BCL3, TUBGCP6, SMAD3, PSMC3, SIN3A, TAOK2, PLAA, MBIP, PSMF1, MTF2, ANAPC5, EPS15L1, STAT3, PHLDA2,
MAP2K1, PSMD2, ESPL1, PLK4, DCP1A, IKBKE, MAP2, ACIN1, DGCR8, CCNL1, EIF4A1, POLE3, CLASP1, SET, FRS2, SMN2, NTRK3, YY1, NCOA3, OTUD5, CDX2, CAMK2D, XRCC1, MBD1, TAOK1,
E2F5, CD2BP2, CHD7, ACACA, TANC1, CDC25C, KIF13B, PIK3R2, ANAPC7, COL1A1, MAPKAPK2, IVNS1ABP, SIK1, AVPR2, FOS, SUPT5H, AIFM1, SGO2, MYOD1, ASPM, RAF1, SPAG5, CASP8AP2, SKA3, DLGAP1,
ERF, SLC2A4, MGMT, CCNK, TP53, GRB2, DUSP1, PIAS2, BLM, MYCN, SPTBN1, ABL2, USP6, MED1, EVPL, ERBB3, ARRB1, MAP2K2, IRAK1, SRSF2, LIMK1, SART1, MAP3K5, DLGAP5, UBR1,
LRRK2, REPIN1, ATAD5, ERBB2, HTATSF1, MC2R, LIG1, TJP2, RTN4, PSMC1, NFKB2, AEBP2, SEC61B, XIAP, ELK1, UIMC1, TBC1D1, PRL, MCPH1, MKI67, ANXA2, TK1, RAD18, PTPN12, GAS2,
RTN1, KPNA2, RBM10, COIL, SKP2, UFD1, TSPYL2, UBE2A, RPS17, UNG, MAP3K1, FLNA, UBTF, ANAPC1, CTNND1, ORC2, HIF1A, FOXA1, E2F1, MAPK8, AKT1, CORO2A, ESR2, CHD1, RIN1,
SRP72, SRSF11, MAPK10, NSD1, RBBP5, CRKL, CAVIN1, INTS10, MAP1B, CABIN1, TICAM1, ADRM1, BUB1, CBLB, MAPK8IP2, ZC3H14, PARP4, ATF2, UBQLN2, MPZL1, PTPN18, TNS3, ATF7IP, GRIN2D, PRKAA2,
BMPR2, PCYT1A, IGF1R, PDGFRA, KDM1A, RPS6KA3, E2F8, LYN, BCR, SRFBP1, MAP2K7, MYLK, HIRA, PAK2, MED12, NSD2, ZNF217, TERF1, PTPN2, MAML1, ARFGEF1, GTSE1, MIS18BP1, USP1, KMT5A,
MCMBP, EFNB1, NSFL1C, CCNB2, ZBTB17, PPARGC1A, TNIK, ENO1, POLR2C, CRTC2, SENP6, CDK13, PPARG, RRAS2, SORBS3, MBP, RECQL5, RBBP8, HHEX, RELA, MECOM, CEP55, BACH1, ETV6, PXN,
RPS14, ZNF148, STIM1, FANCE, YBX3, CKAP4, TONSL, BLNK, CLSPN, CDC25B, PEBP1, SORBS1, ALMS1, NCOR2, ATRIP, ZHX2, STK11, NR1I2, NFATC2, ERCC5, CKAP5, SPEN, NDC1, TH, CRYAB,
USP8, RAD51AP1, TPR, PGR, NEUROD1, RANBP9, KIF4A, TRAF7, ESR1, NAP1L4, PML, VDAC1, SMAD4, MTOR, PIP5K1C, NOTCH2, BAG3, MAP3K11, CHAF1A, LRP6, MORF4L2, CCND3, MCM10, EGFR, SUGT1,
MSH6, CIZ1, PHKA1, MED14, EPS15, AR, VCPIP1, LIN54, STIP1, NKX2-1, BRIP1, CASP9, DBF4, SMARCE1, AP003355.2, GOLGA2, BTG2, TRPV1, POLR2A, ASXL1, TP73, SH2D2A, TOP2A, TACC3, JAK2,
PCLAF, KAT6A, INTS7, SLC9A1, TCEA1, TGIF2, YES1, AMPH, RPS3, TRIM28, ANAPC10, MEPCE, OFD1, CREBBP, CDK5RAP2, JUNB, CBL, SSX2IP, NOLC1, BCL2L1, HIRIP3, LSM11, HUWE1, ACTL6A, MCM2,
HSF1, KPNA6, NELFA, H1-5, PSMD1, ERCC6, CCNA2, CDC6, LIMD1, CSTF2, PIK3R1, SPART, NR4A2, ZBTB7A, EEF2, CEP72, ATRX, RANBP2, TSC1, CENPU, MAP2K6, HAT1, FBXO4, UBASH3B, CABLES1,
CEP135, USP20, BTK, SH3KBP1, RPS5, DDX3X, RNF14, RPL18, ID2, POLA2, CLIP1, HDAC7, CCND2, WWP2, ABI1, NELFB, DNM1, ESCO1, MED24, CASP8, MCM7, ZBTB16, ETS2, SOS1, FZR1,
SCNM1, CEP76, RB1CC1, KIF22, STAT5A, SMAD5, JUN, MYC, DERL1, TERF2, CENPE, ITGB4, CRK, IGFBP1, YWHAZ, PRDX2, AKAP8L, RAD9A, CDC5L, PRKDC, DPM1, ATAD2, LCK, BCL2L11, KIF15,
NSMCE3, EPB41L1, CACNG3, NHERF1, CEP192, UBA2, BRAF, COPB2, ELL, SMARCC1, NUP107, INTS12
